Organism: Homo sapiens
Source: GTRD 20.06
Method: at least one ChIP-seq meta-cluster of the factor in the promoter, -1000 to +100 bp from the transcription start site

Bound genes (241):
ABCC10, ABHD2, AC003991.1, AC013565.3, AC016831.1, AC022098.4, AC093249.2, AC135048.3, AC142472.1, AC245052.1, ACOT8, ADAMTS7P4, AFF4-DT, AGR2, ALG5, ANKHD1, ANKHD1-DT, ANKHD1-EIF4EBP3, ANKRD54, ANP32E, ARID4A, ARL1, ARMC8, ARMH4, ATP5PB,
BCAS3, BMAL1, BRPF1, C11orf71, C5orf52, C6orf89, CAND1, CAPZA2, CASD1, CCDC192, CCDC61, CDC25C, CDK12, CEP44, CFDP1, CHD2, CIAO2A, CKS1B, CNOT1, CNOT3, CREBRF, DCAF7, DCLRE1A, DHFR, DMXL1,
DMXL2, DNM2, DRC3, EFCAB14, EIF2AK3, EIF2AK3-DT, ELP4, ENC1, ENSA, ENSG00000120709, ENSG00000174840, ENSG00000177738, ENSG00000184220, ENSG00000224157, ENSG00000249494, ENSG00000255139, ENSG00000264920, ENSG00000268061, ENSG00000269590, ENSG00000269859, ENSG00000270269, ENSG00000271991, ENSG00000272647, ENSG00000277108, ENSG00000280987,
ENSG00000282682, ERAP1, EVI5L, EXOC4, EXOSC8, FAM174B, FAM47E, FBXO16, FBXO8, FERRY3, FIGNL1, FMC1, FMC1-LUC7L2, FRMD5, FRYL, FSTL4, FTSJ3, G3BP1, GATAD2B, GBF1, GCNT3, GIRGL, GLRX, GOT1, GOT1-DT,
GPR108, GUF1, H2AC12, H2AC25, H2AZ2, H2AZ2-DT, H2BC12, H2BC26, H3-3B, H4C4, H4C5, HAVCR2, HBP1, HEXIM1, HMG20A, HNRNPC, HNRNPL, HNRNPUL1, HOXA9, HROB, HSPB6, IGF2BP3, IMMP1L, INO80, INPPL1,
KATNB1, KNTC1, KPTN, LOC100652758, LRRC28, MACC1, MACO1, MAP3K11, MAPK14, MAPK6, MED7, MFSD11, MIR3143, MIR4258, MIR4999, MIR638, MLLT3, MPND, MT-TP, MTIF3, MTMR12, NDUFAF8, NGDN, NHLRC2, NLK,
NUCKS1, OGDH, OSBP, P4HB, PCNX3, PEAK1, PHF23, PKN2, PMEL, PPP1R37, PRMT9, PROSER3, PSMA3-AS1, PSMC3, PSMC5, PTEN, RAB11A, RAB11B, RAB11B-AS1, RAB5B, RACK1, RAD51AP1, RBM27, RBM27-POU4F3, RFX1,
RHCE, RNF10, RNF186-AS1, RNU2-17P, RNU5B-1, RPS9, RSRC2, SETD1A, SETX, SFSWAP, SHC1, SLC25A42, SLC3A2, SMG5, SMG7, SMG7-AS1, SMIM31, SNHG1, SNHG29, SNHG4, SNORD25, SNORD26, SNORD27, SNORD95, SNRNP27,
SNX1, SP1, SP2, SRI, STAP2, STK40, STRIP1, TDRKH, TDRKH-AS1, TEPSIN, TICRR, TIMM22, TIPIN, TMEM160, TMEM18, TMEM79, TMEM94, TNIP1, TNRC18, TOM1L2, TOP2A, TRIP10, TTC23, TTC32, UBB,
UBE2C, WDR77, WDR83, WDR83OS, WEE2-AS1, YIPF7, ZBED8L, ZMAT2, ZNF143, ZNF143-AS1, ZNF655, ZNF689, ZNF77, ZNF785, ZSWIM3, ZZZ3

Factor: TOX4 (TOX high mobility group box family member 4)
